pseudohypoparathyroidism type 1B
Mus musculus, Alliance of Genome Resources disease annotations

A pseudohypoparathyroidism characterized by isolated renal parathyroid hormone (PTH) resistance resulting in hypocalcemia, hyperphosphatemia and elevated PTH levels that has material basis in mutations that alter the methylation pattern of GNAS on 20q13.32. Mutations in GNAS, GNAS-AS1, and STX16 have been shown to alter the methylation pattern of GNAS.

Identifier: DOID:0080222
Synonyms: PHD1b; PHD Ib; PHP1B; PHP IB; pseudohypoparathyroidism type IB
Parent terms: is a pseudohypoparathyroidism
Evidence codes: IEA electronic annotation

Associated genes (3):
- Gnas (GNAS complex locus): implicated via orthology, IEA based on GNAS (Hsa)
- Gnasas1 (GNAS antisense RNA 1): implicated via orthology, IEA based on GNAS-AS1 (Hsa)
- Stx16 (syntaxin 16): implicated via orthology, IEA based on STX16 (Hsa)
